nuclear hormone receptor binding
Homo sapiens, Harmonizome dataset GO Molecular Function Annotations 2015

Interacting selectively and non-covalently with a nuclear hormone receptor, a ligand-dependent receptor found in the nucleus of the cell. (Gene Ontology, GO_0035257)

Link: http://amigo.geneontology.org/amigo/term/GO:0035257
Set type: molecular function

Genes (128):
- NCOA3 (nuclear receptor coactivator 3)
- RXRA (retinoid X receptor alpha)
- HIF1A (hypoxia inducible factor 1 subunit alpha)
- PRAMEF16
- VDR (vitamin D receptor)
- TRIP4 (thyroid hormone receptor interactor 4)
- NR1H4 (nuclear receptor subfamily 1 group H member 4)
- TAF10 (TATA-box binding protein associated factor 10)
- BCAS3 (BCAS3 microtubule associated cell migration factor)
- RARB (retinoic acid receptor beta)
- LRIF1 (ligand dependent nuclear receptor interacting factor 1)
- GAS2L1 (growth arrest specific 2 like 1)
- HMGA1 (high mobility group AT-hook 1)
- ACTN4 (actinin alpha 4)
- NRIP1 (nuclear receptor interacting protein 1)
- YWHAH (tyrosine 3-monooxygenase/tryptophan 5-monooxygenase activation protein eta)
- PRPF6 (pre-mRNA processing factor 6)
- KAT5 (lysine acetyltransferase 5)
- TCF21 (transcription factor 21)
- SRC (SRC proto-oncogene, non-receptor tyrosine kinase)
- MED4 (mediator complex subunit 4)
- PRKCB (protein kinase C beta)
- MED17 (mediator complex subunit 17)
- TRIM68 (tripartite motif containing 68)
- DDX5 (DEAD-box helicase 5)
- FOXL2 (forkhead box L2)
- JUP (junction plakoglobin)
- RB1 (RB transcriptional corepressor 1)
- TCF7L2 (transcription factor 7 like 2)
- SMARCA4 (SWI/SNF related BAF chromatin remodeling complex subunit ATPase 4)
- CRX (cone-rod homeobox)
- PER2 (period circadian regulator 2)
- FHL2 (four and a half LIM domains 2)
- CCNE1 (cyclin E1)
- BRCA1 (BRCA1 DNA repair associated)
- MED1 (mediator complex subunit 1)
- PPARGC1A (PPARG coactivator 1 alpha)
- ANKAR (ankyrin and armadillo repeat containing)
- STAT5B (signal transducer and activator of transcription 5B)
- PRAME (PRAME nuclear receptor transcriptional regulator)
- THRAP3 (thyroid hormone receptor associated protein 3)
- CNOT1 (CCR4-NOT transcription complex subunit 1)
- DNAAF4 (dynein axonemal assembly factor 4)
- GTF2B (general transcription factor IIB)
- NSD1 (nuclear receptor binding SET domain protein 1)
- CCDC62 (coiled-coil domain containing 62)
- MED14 (mediator complex subunit 14)
- CTBP2 (C-terminal binding protein 2)
- PPID (peptidylprolyl isomerase D)
- KDM3A (lysine demethylase 3A)
- DDX54 (DEAD-box helicase 54)
- NR0B1 (nuclear receptor subfamily 0 group B member 1)
- OASL (2'-5'-oligoadenylate synthetase like)
- RNF6 (ring finger protein 6)
- PPARG (peroxisome proliferator activated receptor gamma)
- MED25 (mediator complex subunit 25)
- KDM1A (lysine demethylase 1A)
- PADI2 (peptidyl arginine deiminase 2)
- FOXP1 (forkhead box P1)
- TAF11 (TATA-box binding protein associated factor 11)
- HMGN3 (high mobility group nucleosomal binding domain 3)
- SNW1 (SNW domain containing 1)
- ETS2 (ETS proto-oncogene 2, transcription factor)
- LEF1 (lymphoid enhancer binding factor 1)
- SMARCD3 (SWI/SNF related BAF chromatin remodeling complex subunit D3)
- TRIP12 (thyroid hormone receptor interactor 12)
- RAN (RAN, member RAS oncogene family)
- NR1H2 (nuclear receptor subfamily 1 group H member 2)
- PIAS1 (protein inhibitor of activated STAT 1)
- RARG (retinoic acid receptor gamma)
- MED24 (mediator complex subunit 24)
- FKBP4 (FKBP prolyl isomerase 4)
- FLT3 (fms related receptor tyrosine kinase 3)
- PRAMEF15 (PRAME family member 15)
- ISL1 (ISL LIM homeobox 1)
- ZNF366 (zinc finger protein 366)
- UIMC1 (ubiquitin interaction motif containing 1)
- NUP62 (nucleoporin 62)
- NCOA1 (nuclear receptor coactivator 1)
- CALR (calreticulin)
- FOXH1 (forkhead box H1)
- STAT3 (signal transducer and activator of transcription 3)
- STRN (striatin)
- RNF4 (ring finger protein 4)
- WIPI1 (WD repeat domain, phosphoinositide interacting 1)
- ASXL1 (ASXL transcriptional regulator 1)
- TAF7 (TATA-box binding protein associated factor 7)
- PRAMEF6 (PRAME family member 6)
- PPARGC1B (PPARG coactivator 1 beta)
- PRAMEF17 (PRAME family member 17)
- TOB2 (transducer of ERBB2, 2)
- MED12 (mediator complex subunit 12)
- CRY1 (cryptochrome circadian regulator 1)
- MED30 (mediator complex subunit 30)
- NCOA4 (nuclear receptor coactivator 4)
- JMJD1C (jumonji domain containing 1C)
- RNF14 (ring finger protein 14)
- DAXX (death domain associated protein)
- EP300 (EP300 lysine acetyltransferase)
- MED16 (mediator complex subunit 16)
- PIAS2 (protein inhibitor of activated STAT 2)
- NR0B2 (nuclear receptor subfamily 0 group B member 2)
- NKX3-1 (NK3 homeobox 1)
- CTNNB1 (catenin beta 1)
- PKN1 (protein kinase N1)
- RERG (RAS like estrogen regulated growth inhibitor)
- TACC2 (transforming acidic coiled-coil containing protein 2)
- PHB2 (prohibitin 2)
- GRIP1 (glutamate receptor interacting protein 1)
- TGFB1I1 (transforming growth factor beta 1 induced transcript 1)
- NCOR1 (nuclear receptor corepressor 1)
- MYOD1 (myogenic differentiation 1)
- DDX17 (DEAD-box helicase 17)
- PARK7 (Parkinsonism associated deglycase)
- NCOA2 (nuclear receptor coactivator 2)
- PRMT2 (protein arginine methyltransferase 2)
- PRAMEF22 (PRAME family member 22)
- NCOA6 (nuclear receptor coactivator 6)
- PRAMEF2 (PRAME family member 2)
- TRIP6 (thyroid hormone receptor interactor 6)
- NCOA7 (nuclear receptor coactivator 7)
- KDM4C (lysine demethylase 4C)
- MMS19 (MMS19 cytosolic iron-sulfur assembly component)
- CEBPB (CCAAT enhancer binding protein beta)
- ZNHIT3 (zinc finger HIT-type containing 3)
- CDK7 (cyclin dependent kinase 7)
- MED13 (mediator complex subunit 13)
- PRAMEF1 (PRAME family member 1)
